Gene set: Podocyte (id:517)
Species: Homo sapiens
Database: Enrichr library HuBMAP ASCT plus B augmented w RNAseq Coexpression
Set type: marker genes of a cell type
Resource: https://hubmapconsortium.github.io/ccf-asct-reporter/

Genes (101):
ADCY6, ADGRL2, ALDH7A1, AMOTL2, ANK2, ANTXR1, APBB2, BMPR1A, CACNA2D1, CAP2, CGNL1, CLCNKB, COL12A1, COL4A1, COL4A2, COL4A5, DAB2IP, DDAH1, DOCK1, EDIL3, EFEMP1, EGFR, EML1, ENAH, EPB41L1,
ERBB4, FARP1, FAT1, FERMT2, FIGN, FRAS1, FZD4, GLI2, GNG12, GULP1, HSPA12A, HSPB8, IGFBP5, IL17RD, ITSN1, KDR, KIAA1217, KIAA1549, KITLG, LAMB1, LIFR, LIMCH1, LRIG3, MAGI1, MAP1B,
MARK1, MID1, MPDZ, MYO10, NAV2, NCKAP1, NES, NPHS1, NPHS2, NUAK1, OTOGL, PARD3B, PARVA, PBX1, PCLO, PDE10A, PHLDB1, PLCB4, PODXL, PPP1R9A, PPP2R3A, PRICKLE2, PRKAA2, PTK2, PTPN21,
PTPRF, PTPRG, PTPRQ, RASAL2, RASSF8, RBFOX2, SCARA3, SH3D19, SHROOM3, SLC22A8, SLIT2, SULF1, TACC2, TEAD1, TENM3, THSD4, TJP1, TLN2, TMEM174, TMEM47, TPM1, TSPAN12, UACA, UMOD, YAP1,
ZNF462
